Set: ace
Organism: Homo sapiens
Source: Harmonizome dataset GeneRIF Biological Term Annotations
Set type: biological term
Association: gene-biological term associations from literature-supported statements describing functions of genes
Measurement: association by literature curation
angiotensin I converting enzyme. This gene encodes an enzyme involved in catalyzing the conversion of angiotensin I into a physiologically active peptide angiotensin II. Angiotensin II is a potent vasopressor and aldosterone-stimulating peptide that controls blood pressure and fluid-electrolyte balance. This enzyme plays a key role in the renin-angiotensin system. Many studies have associated the presence or absence of a 287 bp Alu repeat element in this gene with the levels of circulating enzyme or cardiovascular pathophysiologies. Multiple alternatively spliced transcript variants encoding different isoforms have been identified, and two most abundant spliced variants encode the somatic form and the testicular form, respectively, that are equally active. [provided by RefSeq, May 2010] (NCBI Entrez Gene Database, 1636)

Genes (103):
- A2M (alpha-2-macroglobulin)
- ACAT1 (acetyl-CoA acetyltransferase 1)
- ACE (angiotensin I converting enzyme)
- ACE2 (angiotensin converting enzyme 2)
- ACTN3 (actinin alpha 3)
- ADAM9 (ADAM metallopeptidase domain 9)
- ADD1 (adducin 1)
- ADIPOQ (adiponectin, C1Q and collagen domain containing)
- ADRB1 (adrenoceptor beta 1)
- ADRB2 (adrenoceptor beta 2)
- ADRB3 (adrenoceptor beta 3)
- AGER (advanced glycosylation end-product specific receptor)
- AGT (angiotensinogen)
- AGTR1 (angiotensin II receptor type 1)
- AGTR2 (angiotensin II receptor type 2)
- AGTRAP (angiotensin II receptor associated protein)
- AMPD1 (adenosine monophosphate deaminase 1)
- AMY2A (amylase alpha 2A)
- APOC1 (apolipoprotein C1)
- APOE (apolipoprotein E)
- BDKRB2 (bradykinin receptor B2)
- BMPR2 (bone morphogenetic protein receptor type 2)
- CALCA (calcitonin related polypeptide alpha)
- CAT (catalase)
- CCR5 (C-C motif chemokine receptor 5)
- CETP (cholesteryl ester transfer protein)
- CILP2 (cartilage intermediate layer protein 2)
- CKM (creatine kinase, M-type)
- CMA1 (chymase 1)
- CRCP (CGRP receptor component)
- CRHR1 (corticotropin releasing hormone receptor 1)
- CRP (C-reactive protein)
- CYP11B2 (cytochrome P450 family 11 subfamily B member 2)
- CYP1A1 (cytochrome P450 family 1 subfamily A member 1)
- ECE1 (endothelin converting enzyme 1)
- EDN1 (endothelin 1)
- ENPP1 (ectonucleotide pyrophosphatase/phosphodiesterase 1)
- ETV6 (ETS variant transcription factor 6)
- F12 (coagulation factor XII)
- F5 (coagulation factor V)
- F7 (coagulation factor VII)
- GH1 (growth hormone 1)
- GNB3 (G protein subunit beta 3)
- GPX1 (glutathione peroxidase 1)
- GSTM1 (glutathione S-transferase mu 1)
- GSTT1 (glutathione S-transferase theta 1)
- HIF1A (hypoxia inducible factor 1 subunit alpha)
- HP (haptoglobin)
- ICAM1 (intercellular adhesion molecule 1)
- IDE (insulin degrading enzyme)
- IL1B (interleukin 1 beta)
- IL2RA (interleukin 2 receptor subunit alpha)
- IL4 (interleukin 4)
- IL6 (interleukin 6)
- KNG1 (kininogen 1)
- LEP (leptin)
- LRPAP1 (LDL receptor related protein associated protein 1)
- LRRTM3 (leucine rich repeat transmembrane neuronal 3)
- MAP2K2 (mitogen-activated protein kinase kinase 2)
- MAPK8 (mitogen-activated protein kinase 8)
- MAS1 (MAS1 proto-oncogene, G protein-coupled receptor)
- MBL2 (mannose binding lectin 2)
- MME (membrane metalloendopeptidase)
- MMP2 (matrix metallopeptidase 2)
- MMP3 (matrix metallopeptidase 3)
- MMP9 (matrix metallopeptidase 9)
- MSTN (myostatin)
- MTHFR (methylenetetrahydrofolate reductase)
- MTR (5-methyltetrahydrofolate-homocysteine methyltransferase)
- NFKB1 (nuclear factor kappa B subunit 1)
- NFKB2 (nuclear factor kappa B subunit 2)
- NOS3 (nitric oxide synthase 3)
- NPPB (natriuretic peptide B)
- OTSC2 (otosclerosis 2)
- OTSC5 (otosclerosis 5)
- POMC (proopiomelanocortin)
- PON1 (paraoxonase 1)
- PPARA (peroxisome proliferator activated receptor alpha)
- PPARD (peroxisome proliferator activated receptor delta)
- PPARG (peroxisome proliferator activated receptor gamma)
- PPARGC1A (PPARG coactivator 1 alpha)
- PRKAA2 (protein kinase AMP-activated catalytic subunit alpha 2)
- PRKCB (protein kinase C beta)
- PRKCQ (protein kinase C theta)
- PTGS2 (prostaglandin-endoperoxide synthase 2)
- PTH (parathyroid hormone)
- RELN (reelin)
- REN (renin)
- S100A8 (S100 calcium binding protein A8)
- S100A9 (S100 calcium binding protein A9)
- SELE (selectin E)
- SERPINE1 (serpin family E member 1)
- SLC15A1 (solute carrier family 15 member 1)
- SLC15A2 (solute carrier family 15 member 2)
- SMARCAL1 (SNF2 related chromatin remodeling annealing helicase 1)
- SOD2 (superoxide dismutase 2)
- TF (transferrin)
- TGFB1 (transforming growth factor beta 1)
- TGFBR1 (transforming growth factor beta receptor 1)
- TLR4 (toll like receptor 4)
- TNF (tumor necrosis factor)
- VEGFD (vascular endothelial growth factor D)
- XPNPEP2 (X-prolyl aminopeptidase 2)
